# Ullrich congenital muscular dystrophy

Organism: Rattus norvegicus
Source: Rat Genome Database disease ontology annotations
Evidence codes: ISO sequence orthology; ISS sequence or structural similarity

A congenital muscular dystrophy that is characterized by congenital weakness, hypotonia, proximal joint contractures, marked hyperlaxity of the distal joints, with a loss of ambulation (if achieved) and uniform respiratory insufficiency during childhood that has material basis in mutations in COL6A1, COL6A2 and COL6A3 genes.

Genes annotated directly (3):
- Col12a1 (collagen type XII alpha 1 chain): ISO from CTD; ISO from ClinVar PMID:25741868
- Col6a3 (collagen type VI alpha 3 chain): ISO from ClinVar; ISS from MouseDO
- Col6a1 (collagen type VI alpha 1 chain): ISO from CTD; ISS from MouseDO

Further genes annotated to more specific terms (1):
Col6a2

Identifier: DOID:0050558
Synonyms: late onset scleroatonic familial myopathy; muscular dystrophy, Ullrich type; scleroatonic muscular dystrophy; UCMD; Ullrich disease; Ullrich scleroatonic muscular dystrophy
Parent terms: is a autosomal dominant disease; is a autosomal recessive disease; is a Sclerosis; is a Collagen VI-related Myopathy
Child terms with annotated genes: Ullrich congenital muscular dystrophy 1B (1); Ullrich congenital muscular dystrophy 1C (1); Ullrich congenital muscular dystrophy 1A (3); Ullrich congenital muscular dystrophy 2 (1)
